Organism: Homo sapiens
Source: MSigDB 2026.2.Hs, KEGG MEDICUS pathways

Members (5):
- NHERF1 (NHERF family PDZ scaffold protein 1)
- SGK1 (serum/glucocorticoid regulated kinase 1)
- SLC34A1 (solute carrier family 34 member 1)
- SLC34A2 (solute carrier family 34 member 2)
- SLC34A3 (solute carrier family 34 member 3)

Set: KEGG_MEDICUS_REFERENCE_SGK1_NHERF1_NPT_SIGNALING_PATHWAY
Pathway Definition from KEGG: SGK1 -> (NHERF1+NPT) -> (Na+,Pi)(cyto). SGK1-NHERF1+NPT signaling pathway. Pathway ID: N01824. Pathway type: Reference. Pathway class: nt06325 Hormone/cytokine signaling.
Exact source: N01824
